# Smarcd1 (SWI/SNF related BAF chromatin remodeling complex subunit D1)

Organism: Mus musculus
Source: ChIP-Atlas target genes
Method: ChIP-seq peaks within 1 kb of the transcription start site, averaged over public experiments; at most 1,000 genes are listed

Genes ranked by mean peak score (38):
- Asmt (acetylserotonin O-methyltransferase)
- Oasl1 (2'-5' oligoadenylate synthetase-like 1)
- Erdr1x (erythroid differentiation regulator 1 x)
- Clcn4 (chloride channel, voltage-sensitive 4)
- Crebzf (CREB/ATF bZIP transcription factor)
- Rps29 (ribosomal protein S29)
- Vmn2r4 (vomeronasal 2, receptor 4)
- Ska1 (spindle and kinetochore associated complex subunit 1)
- Dux (double homeobox)
- H2-T24 (histocompatibility 2, T region locus 24)
- Trim80 (tripartite motif-containing 80)
- Fmo4 (flavin containing monooxygenase 4)
- Pgk1 (phosphoglycerate kinase 1)
- Kdm8 (lysine (K)-specific demethylase 8)
- Gm13283 (predicted gene 13283)
- Zfp991 (zinc finger protein 991)
- Cldn34c1 (claudin 34C1)
- Foxo4 (forkhead box O4)
- Rgs20 (regulator of G-protein signaling 20)
- H2al1k (H2A histone family member L1K)
- Fkbp6 (FK506 binding protein 6)
- Scly (selenocysteine lyase)
- Slc60a2b (solute carrier family 60 member 2B)
- Fyco1 (FYVE and coiled-coil domain containing 1)
- Smarca5 (SNF2 related chromatin remodeling ATPase 5)
- Sfr1 (SWI5 dependent recombination repair 1)
- Ccdc177 (coiled-coil domain containing 177)
- Npas4 (neuronal PAS domain protein 4)
- Tlk2 (tousled-like kinase 2 (Arabidopsis))
- Nsfl1c (NSFL1 (p97) cofactor (p47))
- Rpe (ribulose-5-phosphate-3-epimerase)
- Parp2 (poly (ADP-ribose) polymerase family, member 2)
- Bglap3 (bone gamma-carboxyglutamate protein 3)
- Cdkn2c (cyclin dependent kinase inhibitor 2C)
- Sfi1 (Sfi1 homolog, spindle assembly associated (yeast))
- Ifnz (interferon zeta)
- Gm4868 (predicted gene 4868)
- Fscn2 (fascin actin-bundling protein 2)
